# GTF3C2 35216376 ChIP-Seq H9 Human BoneMarrow Lymphoma

Organism: Homo sapiens
Source: Enrichr library ChEA 2022
Set type: target genes near binding peaks of a transcription factor in ChIP experiments
Resource: https://maayanlab.cloud/chea3/

Genes (1277):
A4GALT, ABCA1, ABCB10, ABCB8, ABCC1, ABCC9, ABHD15, ABHD3, ABL1, ABLIM2, ABO, ABR, ABT1, ACAD10, ACADM, ACBD5, ACCS, ACKR2, ACOT12, ACOT6, ACOT9, ACTL6A, ACTN3, ACTR3, ADA2,
ADAMTS17, ADAMTS18, ADAMTS3, ADAR, ADCK5, ADCY4, ADGRA2, ADGRB2, ADI1, ADRA1D, ADRB3, ADRM1, ADSL, AFF2, AFMID, AGAP1, AGBL5, AGK, AGMAT, AIM2, AJAP1, AK5, AKIRIN2, AKNAD1, ALAD,
ALDH16A1, ALG5, ALKAL2, ALOXE3, ANG, ANKLE2, ANKRD24, ANKRD34A, ANKRD39, ANKRD52, ANKRD53, ANLN, ANO4, ANP32E, AP1G1, AP2A2, AP3B1, AP3M2, AP4M1, APBA3, AQP6, ARAP2, ARFGEF2, ARHGAP45, ARHGEF12,
ARID5A, ARL10, ARL2, ARMC7, ARNT, ARPC3, ARRDC2, ARTN, ARVCF, ASAP2, ASB8, ASH2L, ASIC2, ASNS, ASRGL1, ATF1, ATF6, ATG101, ATP13A1, ATP1A4, ATP2C2, ATP5MC1, ATP5MF, ATP5MG, ATP5PD,
ATP9A, ATRNL1, ATXN7, AURKB, AZIN2, BARX2, BBS7, BCAR3, BCAS4, BCAT2, BCL2L13, BCL6, BCO1, BEST2, BHLHA9, BID, BIRC5, BLVRA, BMF, BMPR2, BNC2, BOLL, BORCS6, BORCS7, BRAT1,
BRCA1, BRD7, BSPRY, BST1, C1QL3, C2CD4D, C2CD5, C5AR2, C8G, CA11, CA13, CA14, CA4, CABLES2, CACNA1C, CADM2, CALCA, CALCB, CAMK1, CAND2, CAPG, CARD10, CATSPER3, CATSPERD, CATSPERE,
CATSPERZ, CBLC, CBLN4, CBX1, CCDC107, CCDC117, CCDC124, CCDC126, CCDC14, CCDC57, CCDC71L, CCDC74A, CCDC92B, CCND3, CCNE1, CCNT1, CCNT2, CCNY, CCR10, CD83, CDC14B, CDC20, CDC23, CDC25C, CDC42,
CDC42EP1, CDC42EP2, CDH1, CDH3, CDH4, CDK20, CDKL4, CDKN2A, CDKN3, CDPF1, CDT1, CDX1, CDX2, CEACAM1, CEBPG, CENPH, CENPM, CENPN, CENPS-CORT, CEP162, CEP164, CEP19, CEP78, CERS5, CFAP36,
CFAP73, CFD, CFLAR, CGB2, CH25H, CHD7, CHEK2, CHMP6, CHRNA3, CHST15, CIAO3, CIB2, CIC, CLASP2, CLDN11, CLDN6, CLDN7, CLEC16A, CLPP, CLVS2, CMIP, CMPK2, CMTM3, CMTM4, CMTM7,
CNN2, CNNM4, CNPPD1, CNTD1, CNTN4, COCH, COG7, COL26A1, COL4A1, COL6A1, COMMD1, COPS4, COQ5, COQ6, COQ8B, CORO2B, CORO7-PAM16, COX19, COX20, COX5A, CPEB4, CPNE2, CPNE7, CPSF1, CPT1A,
CPTP, CRB3, CRMP1, CTF1, CTNNB1, CTNND2, CTPS1, CTR9, CTSL, CUEDC1, CUTC, CYB5D2, DAB2IP, DAGLB, DCLK3, DDA1, DECR1, DEF8, DEGS1, DENND2B, DEPDC7, DEUP1, DEXI, DGKZ, DHDDS,
DHTKD1, DHX15, DKK3, DKKL1, DLK1, DLX5, DMAC2, DMC1, DMRT1, DNAAF4, DNAJA3, DNAJB1, DNAJB4, DNAJB6, DNAJC21, DNALI1, DNASE2, DNER, DNMT1, DOCK2, DOCK8, DOT1L, DPF1, DPF2, DPP10,
DPP9, DPPA4, DPYSL5, DRC9, DSP, DSTYK, DTD1, DUSP18, DYM, DYNLRB1, E2F1, E4F1, EAPP, EBF4, ECI1, EDN3, EEF1AKMT1, EEF2, EFCAB10, EFHD2, EI24, EIF4A3, EIF4B, EIF4G1, EIF5A,
ELAVL1, ELF1, ELF2, ELFN2, ELK3, ELL3, ELMO1, ELMOD3, EMC10, EMC4, EMG1, EMID1, ENDOD1, ENOX1, ENSA, ENTPD7, EP400, EPAS1, EPB41, EPHX1, ERCC1, ERCC2, ERCC3, ERLIN2, ERMARD,
ERMP1, ERN2, ESCO1, EVC2, EXD1, EXOC7, EXOSC8, EYA3, EZH2, F2RL1, FAAP24, FADS3, FAM120B, FAM168B, FAM20C, FAM53B, FAM78B, FAM8A1, FANCC, FASTKD4, FBLN5, FBRSL1, FBXO31, FBXO41, FBXO43,
FBXO7, FBXW9, FCRLB, FDPS, FECH, FEM1A, FGF16, FGF19, FGFR1, FIBCD1, FIS1, FKBP15, FKBP9, FKBPL, FLCN, FLNB, FLRT2, FLT3, FLT4, FLYWCH1, FMC1, FMN2, FNBP1, FOSB, FOXC1,
FOXK2, FRAT2, FRMD4A, FTCD, FURIN, FUT8, FXR2, FZD3, FZD4, FZD5, FZD9, GAB1, GAB2, GABARAPL1, GABRP, GADD45GIP1, GALC, GALNT1, GALNT16, GAMT, GAN, GAREM2, GARNL3, GART, GAS2L1,
GAS7, GCHFR, GCM2, GCNT2, GCNT4, GDNF, GDPD5, GEMIN6, GFI1, GFPT2, GHR, GIGYF1, GINS2, GINS4, GIPC1, GJD2, GJD3, GLB1, GMPPB, GNA13, GNAI2, GNG7, GNPTAB, GOLM1, GOLPH3,
GPR156, GPSM2, GREB1, GREB1L, GRHL3, GRID1, GRID2, GRIN3B, GRK6, GRSF1, GRTP1, GSDME, GSN, GSTM2, GTF2E2, GTF2F1, GTF2H4, GTF2H5, GTF2I, GUCY1B1, GYG2, H1-3, H2AC17, H2AC4, H2AC8,
H2AZ2, H2BC10, H2BC11, H2BC17, H2BC4, H3C2, H4C13, H4C6, H4C8, HABP4, HACE1, HAX1, HBS1L, HCK, HDAC5, HDGFL3, HDHD3, HEATR1, HEATR3, HECTD1, HELLS, HEMK1, HES7, HEXB, HEXIM1,
HHAT, HINT3, HIP1, HJV, HLCS, HMCN1, HMGN4, HMOX1, HMX2, HNRNPLL, HNRNPUL1, HOMEZ, HOOK1, HPS1, HRAS, HRH2, HRK, HS6ST2, HS6ST3, HSD17B1, HSD17B11, HSPA4L, HSPB1, HYKK, ICAM1,
IFNLR1, IFT140, IFT38, ILF2, INSIG1, INTS5, IPO11, IQGAP2, IRS2, ISG15, ISOC2, ISYNA1, ITGA3, ITGA4, ITGB4, ITGB7, ITPRIP, JADE2, JAGN1, JAK2, JAK3, KARS1, KATNB1, KCNB1, KCNIP2,
KCNJ12, KCNJ3, KCNK10, KCNK12, KCTD19, KCTD2, KCTD6, KDM4B, KDSR, KHDC1, KIAA0513, KIAA1549, KIAA1549L, KIF17, KIF25, KIF2C, KIF3B, KLF4, KLHDC1, KLHDC4, KLHDC7B, KLHL5, KLHL8, KLK10, KLK13,
KLRG2, KMT5A, KNL1, KPNA5, KPNA6, KRABD3, KRT18, L3HYPDH, L3MBTL1, LAMB1, LAMC1, LAPTM4B, LARP6, LARS1, LARS2, LASP1, LDAH, LDLR, LHX2, LIMD1, LMNA, LMO7, LOC101059948, LOC728743, LRAT,
LRCH3, LRIG3, LRP3, LRRC10B, LRRC4, LRTOMT, LSM14B, LSM6, LTA4H, LTBP3, LTO1, LUC7L2, LYPD6B, MAD2L1BP, MADCAM1, MAFK, MAGI1, MAML3, MAP1LC3B, MAP2K5, MAP4K4, MAPK14, MAPK6, MAPK8IP3, MAPRE1,
MAPRE2, MARCHF2, MARCHF5, MARVELD3, MAST4, MATN2, MBOAT7, MCM4, MCM6, MCOLN2, MDFIC, MDM2, MDM4, MDN1, MED13L, MED18, MED19, MEGF10, MEGF11, MEIOB, MEIS3, MELTF, MERTK, METTL21A, METTL22,
METTL27, METTL2B, MFAP3L, MGAT5, MGAT5B, MICA, MICAL3, MIER2, MINDY1, MIXL1, MLLT1, MLXIPL, MMACHC, MMP17, MOB3A, MORC3, MORF4L1, MPP2, MPPED2, MPV17L2, MPZL1, MRAS, MREG, MRGBP, MRPL15,
MRPL33, MRPL35, MRPL39, MRPL4, MRPS27, MSH2, MT2A, MTA3, MTAP, MTCL2, MTMR1, MTMR14, MTOR, MUC3A, MUS81, MVB12A, MXI1, MXRA5, MYADM, MYB, MYCL, MYH14, MYH9, MYL3, MYO10,
MYO1C, NAA20, NAA60, NACC1, NAE1, NANOG, NANS, NAV2, NBDY, NCAM2, NCAPH, NCOA1, NCOA5, NDFIP1, NDUFA1, NDUFAF4, NDUFS7, NECTIN2, NEK7, NELFA, NEMF, NEU1, NEUROG1, NEUROG3, NFAT5,
NFATC1, NFATC2IP, NHLH2, NHP2, NICN1, NID2, NIPA1, NIPSNAP3B, NKX2-8, NLRP12, NLRX1, NMNAT3, NMRK1, NOL4L, NOM1, NOP53, NPR1, NPRL3, NPTX2, NQO1, NR2C2AP, NR3C2, NR4A1, NRCAM, NRF1,
NRG1, NRP2, NRROS, NTAN1, NTM, NTNG2, NUP85, NXNL2, OLFM2, OLIG3, OPRD1, OR1F1, OSBPL10, OTUD5, OTULINL, OVOL1, P2RX4, P3H4, PAGR1, PALM, PALM3, PAM16, PANK3, PAPLN, PAQR9,
PARM1, PAX6, PAX9, PC, PCBD2, PCCB, PCDH8, PCNA, PCYT1A, PDCD2L, PDCL, PDCL3, PDE4A, PDIA6, PDK3, PDK4, PDLIM3, PDPK1, PER1, PER2, PFAS, PFKFB4, PHACTR2, PHF11, PHLDB2,
PIANP, PIEZO1, PIGN, PIGO, PIGU, PIGY, PIH1D1, PITPNA, PKIB, PKN3, PLA2G7, PLBD2, PLCB1, PLCD3, PLCG2, PLEKHA7, PLEKHG2, PLIN2, PLLP, PLPP2, PLPP4, PLXDC1, PLXNC1, PMAIP1, PMM1,
PNN, PNPLA6, POFUT3, POLE2, POLG, POLI, POLR1B, POLR3E, POM121L2, POMK, POP7, POU2F3, PPAN-P2RY11, PPEF1, PPIL2, PPIL3, PPL, PPP1R3E, PPP2R2D, PPP6R3, PQBP1, PRC1, PRDX5, PREB, PREX1,
PRICKLE1, PRICKLE2, PRKAG2, PRKCA, PRKCD, PRKCH, PRLR, PRMT1, PRPF31, PRRG4, PRRX2, PRXL2C, PSAP, PSD2, PSMB2, PSMB3, PSMB6, PSMD9, PSME3, PSMG1, PTDSS2, PTH2, PTP4A2, PTPRG, PTPRJ,
PUM1, PXDN, PXMP2, PXMP4, PYROXD1, QTGAL, RAB11A, RAB15, RAB26, RAB28, RAB33B, RAB35, RAB3D, RAB3GAP2, RAB5C, RAB8A, RABGEF1, RAC1, RACGAP1, RACK1, RAD51, RAD52, RADIL, RANGRF, RASEF,
RASGRP2, RAVER2, RBCK1, RBM12B, RBM17, RBM4B, RCC1, RCN1, RDH13, REC8, REPS1, REV1, REX1BD, REXO5, RFC5, RFX1, RFX2, RFX4, RGCC, RGS19, RGS9BP, RHEB, RHNO1, RHOF, RHPN2,
RICTOR, RILP, RILPL1, RILPL2, RIN3, RIOX1, RIPK4, RIPPLY3, RMI2, RNASE11, RND1, RNF122, RNF125, RNF144A, RNF168, RNF187, RNF213, RNF38, RNGTT, RO60, ROBO2, ROBO3, RPAP2, RPF2, RPH3AL,
RPL36, RPL37A, RPL6, RPN1, RPN2, RPP25, RPRD2, RPS14, RPS29, RPS6, RPS9, RPUSD3, RRN3, RSL1D1, RSPH14, RTF1, RTKN, RUFY2, S100A4, SAMD14, SAMD15, SAP30, SAP30L, SAPCD2, SAR1A,
SARS2, SBNO2, SCAMP4, SCAND3, SCARA3, SCARF1, SCCPDH, SCMH1, SCN2B, SCNN1A, SEC11A, SEC13, SEC14L5, SEC61G, SEC63, SELENOK, SELENOM, SENP2, SEPHS2, SERINC2, SERPINB9, SERTAD1, SESTD1, SETD7, SF1,
SF3A2, SF3B5, SFMBT1, SFRP1, SFXN2, SGIP1, SH2B1, SH3PXD2B, SH3RF1, SHF, SHISA5, SHLD2, SHMT1, SIAH2, SIL1, SIRPA, SLC11A1, SLC11A2, SLC15A4, SLC17A5, SLC18B1, SLC22A15, SLC24A1, SLC25A16, SLC25A35,
SLC25A38, SLC25A39, SLC25A44, SLC26A2, SLC27A4, SLC29A2, SLC30A6, SLC35F2, SLC39A9, SLC43A2, SLC44A4, SLC7A10, SLC9A7, SLCO5A1, SLFN5, SMARCC2, SMARCD2, SMC3, SMCO4, SMIM20, SMOC2, SMTN, SMU1, SNAI3, SNAPC1,
SNRNP35, SNUPN, SOCS2, SORD, SOS2, SPA17, SPAG4, SPAST, SPEF2, SPEGNB, SPRY1, SPSB4, SPTSSB, SQSTM1, SRCIN1, SRGAP1, SRRM3, SS18L2, SSC4D, SSH1, ST6GAL1, ST6GAL2, ST8SIA5, STAP2, STARD9,
STAT2, STPG1, STRADB, SUCLA2, SYCP2L, SYN3, SYNC, SYNM, SYT12, SYT16, SYT3, SYT6, TACR2, TAF1C, TARS2, TATDN1, TAX1BP3, TBC1D31, TBCA, TBL3, TCEA1, TCOF1, TCP11L1, TCP11L2, TEN1,
TENM4, TENT2, TERF2, TFCP2L1, TFR2, THBS3, THEMIS2, THOC2, THRA, THRB, TIA1, TIFA, TIGD7, TIMM17A, TIMM22, TIPE3, TKFC, TLCD3A, TLCD4, TLE2, TLE4, TMC2, TMEFF2, TMEM161A, TMEM200B,
TMEM214, TMEM229B, TMEM237, TMEM271, TMEM37, TMEM51, TMEM67, TMOD3, TMX4, TNFAIP8, TNK2, TNNT1, TNRC18, TNS3, TOMM20L, TOR1A, TPCN2, TPD52L2, TPGS2, TPP2, TPST1, TRABD, TRABD2A, TRAPPC3, TRH,
TRIM27, TRIM28, TRIM41, TRIM7, TRIR, TRMT2A, TRNP1, TSN, TSPAN9, TTC27, TTC28, TXN2, TXNDC11, TYMP, UBASH3B, UBB, UBE2L3, UBE2V2, UBOX5, UBXN2A, UIMC1, UNC5C, UNC5D, UNC93B1, UPP1,
UQCRC1, USP13, USP22, USP42, USP45, USP48, UXS1, VANGL1, VARS1, VAT1, VCF2, VDAC3, VENTX, VKORC1, VPS53, VSIG10L, VSTM2L, VTI1A, VTI1B, VWA8, WDR31, WDR43, WDR59, WDR76, WDR81,
WDR82, WFDC2, WHRN, WNT5A, WNT7B, WNT9B, WWTR1, XK, XKR8, XXYLT1, YIF1B, YPEL1, YWHAE, ZBED4, ZBTB3, ZBTB35, ZBTB5, ZBTB6, ZC3H6, ZCCHC2, ZDHHC1, ZDHHC14, ZDHHC20, ZER1, ZFAND1,
ZFAT, ZFHX2, ZFP42, ZFP82, ZHX1, ZHX3, ZIC4, ZKSCAN3, ZKSCAN5, ZMYND8, ZNF100, ZNF114, ZNF121, ZNF184, ZNF19, ZNF253, ZNF3, ZNF34, ZNF343, ZNF362, ZNF385B, ZNF410, ZNF490, ZNF500, ZNF536,
ZNF551, ZNF559-ZNF177, ZNF561, ZNF583, ZNF587, ZNF589, ZNF638, ZNF655, ZNF675, ZNF69, ZNF70, ZNF707, ZNF718, ZNF724, ZNF730, ZNF764, ZNF77, ZNF771, ZNF782, ZNF827, ZNF839, ZNF843, ZNF93, ZSCAN1, ZSCAN10,
ZXDC, ZYG11A

Study: PMID:35216376
